microRNA set: MAGEA12
Species: Homo sapiens
Database: miEAA, miRTarBase mature

microRNAs (25):
hsa-miR-1305, hsa-miR-98-5p, hsa-let-7e-5p, hsa-miR-607, hsa-let-7b-5p, hsa-miR-124-3p, hsa-miR-3910, hsa-miR-335-3p, hsa-miR-506-3p, hsa-miR-4458, hsa-miR-1294, hsa-miR-552-5p, hsa-let-7f-5p, hsa-miR-3671, hsa-let-7c-5p, hsa-miR-31-5p, hsa-let-7a-5p, hsa-let-7g-5p, hsa-miR-5586-3p, hsa-miR-3714, hsa-miR-202-3p, hsa-miR-34a-5p, hsa-let-7i-5p, hsa-miR-4500, hsa-let-7d-5p
